Organism: Rattus norvegicus
Source: miEAA, GO Annotations indirect mature

microRNAs (4):
rno-miR-1-3p, rno-miR-106b-5p, rno-miR-499-5p, rno-miR-93-5p

microRNA set: negative regulation of protein serine/threonine kinase activity (GO:0071901)
